Organism: Saccharomyces cerevisiae S288C
Source: Gene Ontology annotations
Aspect: biological process
Evidence codes: IDA direct assay; IEA electronic annotation; IGI genetic interaction; IMP mutant phenotype; IPI physical interaction

Genes annotated directly (11):
- KEL1 (Kel1p): involved in, IMP PMID:12234925
- KEL2 (Kel2p): involved in, IMP PMID:12234925
- AMN1 (Amn1p): involved in, IGI with LTE1 PMID:12628189; IGI with CDC15 PMID:12628189; IGI with MOB1 PMID:12628189; IGI with DBF2 PMID:12628189; 5 more
- DBF4 (protein serine/threonine kinase activating protein DBF4): involved in, IGI with CDC5 PMID:19478884; IGI with KAR9 PMID:19478884; IMP PMID:19478884
- NET1 (Net1p): involved in, IGI with CDC15 PMID:10219244; IMP PMID:10219244; IMP PMID:26090959
- CDC7 (serine/threonine protein kinase CDC7): involved in, IPI with DBF4 PMID:19478884
- PDS1 (securin): involved in, IMP (happens during mitotic anaphase) PMID:27418100
- BFA1 (Bfa1p): involved in, IMP PMID:15147270; IMP PMID:18667533; IEA
- BUD14 (protein phosphatase regulator BUD14): involved in, IMP PMID:34633288
- HOG1 (mitogen-activated protein kinase HOG1): involved in, IDA (part of cellular hyperosmotic response) PMID:32265285
- CDC55 (protein phosphatase 2A regulatory subunit CDC55): involved in, IMP PMID:16314395

Further genes annotated to more specific terms (14):
TEM1, SPC72, BUB2, BMH1, DMA2, RTS1, LTE1, MCK1, KAR9, ARP1, KIN4, BIM1, BUD2, DMA1

GO term: negative regulation of exit from mitosis
Any process involved in the inhibition of progression from anaphase/telophase (high mitotic CDK activity) to G1 (low mitotic CDK activity).
Identifier: GO:0001100
Synonyms: down regulation of exit from mitosis; down-regulation of exit from mitosis; downregulation of exit from mitosis
Parent terms: is a regulation of exit from mitosis; is a negative regulation of mitotic cell cycle phase transition
Regulates: negatively regulates exit from mitosis
Child terms with annotated genes: mitotic spindle orientation checkpoint signaling (16)
